Organism: Rattus norvegicus
Source: Gene Ontology annotations
Aspect: biological process
Evidence codes: ISO sequence orthology

Genes annotated directly (1):
- Larp7 (La ribonucleoprotein 7, transcriptional regulator): acts upstream of or within, ISO

Further genes annotated to more specific terms (3):
- Dmrt1 (doublesex and mab-3 related transcription factor 1)
- Eif2s2 (eukaryotic translation initiation factor 2 subunit beta)
- Spink2 (serine peptidase inhibitor, Kazal type 2)

GO term: germ cell proliferation
The multiplication or reproduction of germ cells, reproductive cells in multicellular organisms, resulting in the expansion of a cell population.
Identifier: GO:0036093
Parent terms: is a cell population proliferation; part of gamete generation
Child terms with annotated genes: male germ cell proliferation (3)
